Curated Gene Ontology annotations of one organism
Evidence codes: EXP inferred from experiment; IDA direct assay

modulation of process of another organism (biological process, GO:0035821)
- cp (Cerato-platanin): involved in, IDA PMID:10455173; involved in, IDA PMID:16679539; involved in, IDA PMID:21454637

symbiont-mediated disruption of host cell wall (biological process, GO:0052009)
- cp: involved in, IDA PMID:33736287

ascospore wall (cellular component, GO:0005619)
- cp: located in, IDA PMID:15063505

extracellular region (cellular component, GO:0005576)
- cp: located in, EXP PMID:15063505; located in, EXP PMID:10455173; located in, EXP PMID:16679539

extraorganismal space (cellular component, GO:0043245)
- cp: located in, IDA PMID:10455173; located in, IDA PMID:15063505; located in, IDA PMID:16679539

fungal-type cell wall (cellular component, GO:0009277)
- cp: located in, IDA PMID:15063505; located in, IDA PMID:19387635

hyphal cell wall (cellular component, GO:0030446)
- cp: located in, IDA PMID:19387635; located in, IDA PMID:15063505

chitin binding (molecular function, GO:0008061)
- cp: enables, IDA PMID:23512479

toxin activity (molecular function, GO:0090729)
- cp: enables, IDA PMID:10455173; enables, IDA PMID:16679539; enables, IDA PMID:21454637

Organism: Ceratocystis platani
